Organism: Homo sapiens
Source: Gene Ontology annotations
Aspect: biological process
Evidence codes: IEA electronic annotation

Genes annotated directly (1):
- MVP (major vault protein): involved in, IEA

Further genes annotated to more specific terms (26):
F8 F5 FGA HPSE GP9 GP1BB FBLN1 F13B F11 F7 F9 APOH F3 F2 THBS1 FLNA FGG F12 GP1BA FN1 F10 KLKB1 THBD GP5 F13A1
FGB

GO term: protein activation cascade
A sequential series of modifications to a set of proteins where the product of one reaction catalyzes the following reaction, ultimately leading to the generation of a mature protein. Modifications typically include proteolysis or covalent modification, and may also include binding events.
Identifier: GO:0072376
Synonyms: protein activation pathway; protein activitory cascade
Parent terms: is a protein maturation
Child terms with annotated genes: kinin cascade (3); blood coagulation, intrinsic pathway (13); blood coagulation, extrinsic pathway (3); blood coagulation, common pathway (5); blood coagulation, fibrin clot formation (25)
